Organism: Drosophila melanogaster
Source: FlyBase gene groups

Members (1):
- CSN5 (COP9 signalosome subunit 5)

Gene group: Metallo-type deneddylases (M-DNED)
Identifier: FBgg0001448
Parent terms: subgroup of Ubiquitin-like protein metallopeptidases (MULP); subgroup of Deneddylases (DNED)
